damaged DNA binding
Mus musculus, Gene Ontology annotations

Binding to damaged DNA.

Identifier: GO:0003684
Parent terms: is a DNA binding
Child terms with annotated genes: oxidized DNA binding (11); DNA-(abasic site) binding (2); single-strand break-containing DNA binding (3)
Aspect: molecular function
Evidence codes: EXP inferred from experiment; IBA biological aspect of ancestor; IDA direct assay; IEA electronic annotation; IGI genetic interaction; IMP mutant phenotype; ISO sequence orthology; ISS sequence or structural similarity; NAS non-traceable author statement

Genes annotated directly (28):
- Brca1 (breast cancer 1, early onset): enables, IDA PMID:11934988; IBA
- Brme1 (break repair meiotic recombinase recruitment factor 1): enables, IDA (part of reciprocal meiotic recombination; part of protein localization to site of double-strand break; has input Brca2; directly positively regulates DNA strand exchange activity) PMID:32345962; IDA (part of protein localization to site of double-strand break; has input Hsf2bp; directly positively regulates DNA strand exchange activity) PMID:32460033; IDA (part of protein localization to site of double-strand break; occurs in site of double-strand break; has input Hsf2bp; directly positively regulates DNA strand exchange activity) PMID:32463460
- Crebbp (CREB binding protein): enables, ISS; ISO
- Cul4b (cullin 4B): contributes to, IEA; ISO
- Cyren (cell cycle regulator of NHEJ): enables, IDA PMID:30017584
- Ddb1 (damage specific DNA binding protein 1): contributes to, IEA; ISO | enables, ISO
- Ddb2 (damage specific DNA binding protein 2): contributes to, IBA; IEA; ISO | enables, IEA
- Ercc1 (excision repair cross-complementing rodent repair deficiency, complementation group 1): enables, IEA; IBA; ISO
- Ercc4 (excision repair cross-complementing rodent repair deficiency, complementation group 4): enables, IBA; IEA; ISO
- Ercc5 (excision repair cross-complementing rodent repair deficiency, complementation group 5): enables, ISO
- H2ax (H2A.X variant histone): enables, IDA PMID:11934988
- Kdm4d (lysine (K)-specific demethylase 4D): enables, IDA PMID:24550317
- Msh2 (mutS homolog 2): enables, IMP PMID:10545954; IMP PMID:7628020
- Msh3 (mutS homolog 3): enables, IGI with Msh6 PMID:10545954
- Msh6 (mutS homolog 6): enables, IGI with Msh3 PMID:10545954; IMP PMID:10545954
- Nbn (nibrin): enables, IDA PMID:11934988; IBA
- Neil3 (nei like 3 (E. coli)): enables, IEA; ISS
- Parp1 (poly (ADP-ribose) polymerase family, member 1): enables, ISS; ISO
- Polb (polymerase (DNA directed), beta): enables, ISO; IEA
- Rbbp8 (retinoblastoma binding protein 8, endonuclease): enables, IBA; IEA; ISO
- Rpa1 (replication protein A1): enables, ISS; IBA; IEA; ISO
- Rpa3 (replication protein A3): enables, IBA; IEA; ISO
- Trp53bp1 (transformation related protein 53 binding protein 1): enables, IDA PMID:11934988
- Trp63 (transformation related protein 63): enables, IDA (occurs in oocyte; occurs in ovary) PMID:17122775
- Xpa (xeroderma pigmentosum, complementation group A): enables, IEA; ISS; IBA; ISO
- Xpc (xeroderma pigmentosum, complementation group C): enables, IDA (part of nucleotide-excision repair; part of UV-damage excision repair; occurs in site of DNA damage) PMID:22431748; IEA; ISO
- Zfp1005 (zinc finger protein 1005): enables, ISO
- Zfp600 (zinc finger protein 600): enables, ISO

Genes annotated directly: enables, IEA (12):
Xrcc6, Xrcc1, Neil1, Polk, Polh, Rad23b, Trpc2, Xrcc5, Rev1, Rad23a, Poli, Neil2

Genes annotated directly: enables, IEA; ISO (9):
- Aptx (aprataxin)
- Cry2 (cryptochrome circadian regulator 2)
- Hmgb1 (high mobility group box 1)
- Hmgb2 (high mobility group box 2)
- Nthl1 (nth (endonuclease III)-like 1 (E.coli))
- Ogg1 (8-oxoguanine DNA-glycosylase 1)
- Rps3 (ribosomal protein S3)
- Sde2 (SDE2 telomere maintenance homolog (S. pombe))
- Ung (uracil DNA glycosylase)

Genes annotated directly: enables, ISS; IEA; ISO (8):
Apex1 Aunip Ep300 Parp2 Pcna Pold1 Rpa2 Sirt6

Genes annotated directly: enables, IBA (5):
- Dclre1b (DNA cross-link repair 1B)
- Dclre1a (DNA cross-link repair 1A)
- Dclre1c (DNA cross-link repair 1C)
- Ercc2 (excision repair cross-complementing rodent repair deficiency, complementation group 2)
- Smc6 (structural maintenance of chromosomes 6)

Complexes and other annotated entities (5):
- BRCA1-B complex: enables, NAS PMID:22369660
- MBD2/NuRD nucleosome remodeling and deacetylase complex: enables, NAS PMID:20693977
- CRL4-DDB2 E3 ubiquitin ligase complex, CUL4B variant: enables, ISS
- MBD3/NuRD nucleosome remodeling and deacetylase complex: enables, NAS PMID:20693977
- CRL4-DDB2 E3 ubiquitin ligase complex, CUL4A variant: enables, EXP PMID:22118460

Further genes annotated to more specific terms (7):
- Mutyh (mutY DNA glycosylase)
- Wrn (Werner syndrome RecQ like helicase)
- Blm (Bloom syndrome, RecQ like helicase)
- Hmces (5-hydroxymethylcytosine (hmC) binding, ES cell specific)
- Recql4 (RecQ protein-like 4)
- Pot1a (protection of telomeres 1A)
- Pot1b (protection of telomeres 1B)
